Organism: Xenopus laevis
Source: Gene Ontology annotations
Aspect: biological process
Evidence codes: IMP mutant phenotype; ISS sequence or structural similarity

Genes annotated directly (2):
- cep63.L (centrosomal protein 63kDa L homeolog): acts upstream of or within, IMP PMID:19182792; ISS
- chek1.S (checkpoint kinase 1 S homeolog): acts upstream of or within, ISS

Further genes annotated to more specific terms (36):
mad2l2.S taok3.L dtl.S prkdc.L taok1.S chek1.L eif2ak4.L taok2.L hus1.L rad9a.L dtl.L rad1.L fbxo31.L rhno1.S plk1.S donson.L ccnd1.L taok1.L abraxas1.S usp10.L rad9b.L babam1.L babam2.L batf.L tipin.L
rad17.L chek2.L atrip.S fbxo31.S usp10.S atr.L brcc3.L clspn.S nbn.L atrip.L atm.L

GO term: signal transduction in response to DNA damage
A cascade of processes induced by the detection of DNA damage within a cell.
Identifier: GO:0042770
Synonyms: DNA damage response, signal transduction; response to DNA damage stimulus by intracellular signaling cascade
Parent terms: is a DNA damage response; is a intracellular signal transduction
Child terms with annotated genes: DNA damage checkpoint signaling (33); DNA damage response, signal transduction by p53 class mediator (4); DNA damage response, signal transduction resulting in transcription (1)
